Organism: Homo sapiens
Source: Enrichr library Rare Diseases AutoRIF ARCHS4 Predictions
Set type: genes associated with a disease
Resource: https://amp.pharm.mssm.edu/geneshot/

Genes (200):
ABI3BP, AC023283.1, AC073464.11, AC090094.1, ACP5, ADAP2, AEBP1, ANGPTL2, ANGPTL7, ANKH, ANTXR1, ANXA4, AOC2, ARHGAP31, ASCL4, ATP6V0D2, ATP6V1A, ATP6V1B2, BGLAP, BHLHE41, BMP2K, BMP8B, BMPR2, C1QB, C1QC,
C3AR1, CACNB4, CAMK1, CAPG, CATSPER4, CCDC169-SOHLH2, CCDC3, CCKAR, CCL24, CCL7, CCN2, CCN4, CCPG1, CCR1, CD109, CD14, CD55, CD68, CD84, CHAD, CHIT1, CHST11, CHSY3, CICP22, CLEC5A,
CMKLR1, COL10A1, COL8A1, COMP, CPQ, CSF1R, CTD-2623N2.3, CTSB, CTSK, CXCL14, CYFIP1, DCSTAMP, DMP1, DOCK4, DPP4, DTWD2, ENPP1, EOGT, EPDR1, F2R, F2RL2, FAAHP1, FAM180A, FAM20C, FCGR1A,
FCGR1CP, FGD6, FILIP1L, FMNL3, FPR3, GALNT5, GASK1B, GDPD4, GM2A, GNPTAB, GNS, GPR137B, GS1-124K5.7, GSN, HTR4, HTRA1, IBSP, ISM1, ITGBL1, ITPR2, KCNJ5-AS1, KCNQ5, KCTD12, KIAA0040, LDLRAD4,
LHFPL2, LILRB4, LMO7, LRRC15, LRRC17, LTBP1, LVRN, MARCO, MDFIC, MEF2A, MEGF10, MEPE, MERTK, MGAT4C, MIMS3P, MMP13, MMP16, MMP9, MRAS, MRC1, MSR1, MSX2P1, MTRNR2L10, MTRNR2L6, MYO1D,
MYO1E, NPL, NRP2, OCSTAMP, OGN, OLFML2B, OMD, OPN4, OR2A42, OTUD7B, OVCH1, PALD1, PCDHGB3, PCOLCE2, PDPN, PHEX, PLA2G7, PLOD2, PLXDC2, PRELP, PTH1R, RANBP3L, RASAL2, RASSF4, RBM17P1,
RELN, RP11-1217F2.1, RP11-133L14.2, RP11-252A24.8, RP11-383G10.1, RP11-420A21.1, RP11-700F16.2, RP11-90O23.1, RP11-91K8.4, RPL21P13, RPL35AP33, RUNX2, SASH1, SCUBE1, SFRP4, SHC4, SHISA3, SIGLEC15, SLAMF8, SLC15A3, SLC16A7, SLC37A2, SLC9B2, SLCO2B1, SNAPC5P1,
SOST, SP7, SPRED1, STEAP4, SULF1, TDRD3, TGFB2, TIAM1, TM4SF19, TM4SF19-DYNLT2B, TMIGD3, TMTC1, TNFRSF11A, TNFSF11, TNS3, TPP1, TRAJ16, TREM2, UACA, USP17L20, USP17L22, UST, VSIG4, ZNF37CP, ZNF781

Gene set: Dentinogenesis imperfecta Shields type 3
